Organism: Homo sapiens
Source: DGIdb

Targets (8):
- EHMT2 (euchromatic histone lysine methyltransferase 2): DTC
- GLS (glutaminase): DTC
- HPGD (15-hydroxyprostaglandin dehydrogenase): DTC
- KAT2A (lysine acetyltransferase 2A): DTC
- MAPT (microtubule associated protein tau): DTC
- POLK (DNA polymerase kappa): DTC
- RECQL (RecQ like helicase): DTC
- VDR (vitamin D receptor): DTC

Compound: IODOPHTHALEIN
